Midline developmental field defects
Homo sapiens, Enrichr library Rare Diseases AutoRIF Gene Lists

Set type: genes associated with a disease
Resource: https://amp.pharm.mssm.edu/geneshot/

Genes (29):
- POLE (DNA polymerase epsilon, catalytic subunit)
- DISP1 (dispatched RND transporter family member 1)
- SMAD2 (SMAD family member 2)
- PITX2 (paired like homeodomain 2)
- NKX2-5 (NK2 homeobox 5)
- FRZB (frizzled related protein)
- GDF5 (growth differentiation factor 5)
- NODAL (nodal growth differentiation factor)
- SHH (sonic hedgehog signaling molecule)
- MGP (matrix Gla protein)
- SOX17 (SRY-box transcription factor 17)
- SMAD4 (SMAD family member 4)
- NF1 (neurofibromin 1)
- FAS (Fas cell surface death receptor)
- AIP (AHR interacting HSP90 co-chaperone)
- RUNX2 (RUNX family transcription factor 2)
- SMAD3 (SMAD family member 3)
- BMP4 (bone morphogenetic protein 4)
- DLX5 (distal-less homeobox 5)
- ARC (activity regulated cytoskeleton associated protein)
- COIL (coilin)
- MID1 (midline 1)
- ACE (angiotensin I converting enzyme)
- SMO (smoothened, frizzled class receptor)
- PTCH1 (patched 1)
- LRP2 (LDL receptor related protein 2)
- ZIC3 (Zic family zinc finger 3)
- FLI1 (Fli-1 proto-oncogene, ETS transcription factor)
- GLA (galactosidase alpha)
